Set: POLR2A_HepG2_hg19_6 (part 2 of 2)
Species: Homo sapiens
Database: Harmonizome dataset ENCODE Transcription Factor Binding Site Profiles
Set type: transcription factor binding site profile
Association: gene-transcription factor binding site profile associations by binding of transcription factor near transcription start site of gene in cell line
Measurement: transcription factor DNA-binding by ChIP-seq

Genes, continued:
NAMPT, NANP, NANS, NAP1L4, NARF, NARS1, NASP, NAT10, NAXE, NBR2, NCAPD2, NCAPD3, NCAPG, NCAPH, NCBP1, NCDN, NCEH1, NCK1, NCOA3, NCOA4, NCOA5, NCOR1, NCSTN, NDE1, NDEL1,
NDRG1, NDUFA10, NDUFA12, NDUFA2, NDUFA6, NDUFA7, NDUFAF1, NDUFAF3, NDUFAF5, NDUFAF7, NDUFB10, NDUFB9, NDUFS1, NDUFS5, NDUFV3, NEAT1, NECAB3, NECAP1, NEDD8, NEDD8-MDP1, NEK9, NELFCD, NEMP2, NEU1, NEU4,
NEURL2, NFE2L1, NFE2L2, NFKBIA, NFKBIE, NFS1, NFU1, NFX1, NFXL1, NFYA, NFYB, NFYC, NGDN, NGRN, NHERF1, NID1, NIF3L1, NINJ1, NINL, NIP7, NIPSNAP1, NIPSNAP2, NIT2, NKD1, NKIRAS1,
NKTR, NME2, NME3, NMNAT1, NMT1, NOB1, NOCT, NOL10, NOL11, NOL7, NOL8, NOLC1, NOP16, NOP56, NOP58, NOP9, NOPCHAP1, NOSIP, NPAT, NPC1, NPC1L1, NPM1, NPTN, NQO1, NQO2,
NR0B2, NR4A3, NRBF2, NRBP1, NRDC, NSD2, NSRP1, NT5DC1, NT5DC2, NUBP1, NUBPL, NUCKS1, NUCLEOLIN, NUDCD1, NUDCD2, NUDT15, NUDT16, NUDT16L1, NUDT18, NUDT21, NUFIP1, NUFIP2, NUMB, NUP133, NUP153,
NUP188, NUP214, NUP35, NUP37, NUP42, NUP54, NUP62, NUP85, NUP88, NUP98, NUSAP1, NUTF2, NXF1, NXT1, NXT2, OARD1, OAT, OAZ1, OCEL1, ODC1, ODR4, OGA, OGDH, OGFOD1, OIP5,
OLA1, OLMALINC, OPA3, ORAI3, ORC3, ORC6, ORMDL1, OSBPL11, OSBPL3, OSBPL8, OSER1, OSGEP, OSGIN1, OST4, OTULIN, OXA1L, OXLD1, OXNAD1, P3H1, P4HA1, P4HB, PA2G4, PAAF1, PABPC1, PABPC4,
PABPN1, PACSIN2, PACSIN3, PAF1, PAFAH1B1, PAICS, PALB2, PALS1, PANK1, PANK2, PANK3, PAPOLA, PARK7, PARN, PARP2, PARP3, PARP4, PARPBP, PAWR, PAXBP1, PBLD, PBRM1, PCBD2, PCBP1, PCBP1-AS1,
PCF11, PCGF1, PCGF5, PCIF1, PCK2, PCMT1, PCNA-AS1, PCNP, PCNX4, PCSK9, PCYT1A, PCYT2, PDAP1, PDCD6, PDCD6IP, PDCD7, PDCL3, PDE12, PDE7A, PDF, PDIA3, PDIA4, PDK1, PDLIM5, PDLIM7,
PDSS2, PDXK, PDXP, PEBP1, PEDS1, PEDS1-UBE2V1, PEF1, PEG10, PEG3, PELI1, PET117, PEX10, PEX12, PEX13, PEX2, PEX3, PEX39, PFN2, PGAP2, PGBD4, PGD, PGM3, PGRMC1, PHACTR4, PHAF1,
PHB2, PHF10, PHF14, PHKG2, PHLDA1, PHPT1, PHYH, PHYHIPL, PIF1, PIGF, PIGG, PIGL, PIGN, PIGO, PIGP, PIGT, PIGU, PIGW, PIH1D1, PIK3R1, PIK3R3, PILRB, PIM2, PIM3, PIP4K2B,
PITHD1, PITRM1, PJVK, PKM, PKN2, PLAG1, PLAGL2, PLCG1, PLCXD1, PLEKHB2, PLEKHO2, PLK2, PLK3, PLK4, PLOD2, PMAIP1, PMF1, PMF1-BGLAP, PMM2, PMS1, PMS2, PMS2P1, PMS2P4, PNISR, PNN,
PNP, PNPLA2, PNPLA3, PNPLA4, PNPT1, PNRC1, PNRC2, POC1A, POC5, POFUT1, POGLUT3, POLDIP2, POLDIP3, POLE3, POLE4, POLG2, POLH, POLR1A, POLR1B, POLR1C, POLR1D, POLR1E, POLR1F, POLR1H, POLR2A,
POLR2C, POLR2H, POLR2K, POLR2L, POLR3B, POLR3C, POLR3D, POLR3E, POLR3F, POLR3G, POLR3K, POMT2, POP1, POP4, POR, POU2F1, PPA1, PPA2, PPAT, PPCS, PPFIBP1, PPHLN1, PPIA, PPID, PPIF,
PPIG, PPIL2, PPIL3, PPM1B, PPM1D, PPM1G, PPP1CB, PPP1CC, PPP1R12A, PPP1R15A, PPP1R15B, PPP1R3C, PPP1R3D, PPP1R3E, PPP2CA, PPP2R3C, PPP2R5D, PPP3CC, PPP3R1, PPP4R3B, PPP6R1, PPP6R3, PPWD1, PQBP1, PRADC1,
PRDM10, PRDM10-DT, PRDX1, PRDX2, PRDX5, PRDX6, PREPL, PRH1-PRR4, PRIMPOL, PRKAR1A, PRKCA, PRKDC, PRKRA, PRMT2IP, PRMT3, PRMT5, PRMT7, PRNP, PROCA1, PRORP, PRORSD1P, PRP4K, PRPF38B, PRPF4, PRPF40A,
PRPSAP1, PRR12, PRR13, PRRC1, PRRC2C, PRRG2, PSAP, PSAT1, PSMA3, PSMA3-AS1, PSMA4, PSMA5, PSMA6, PSMA7, PSMB1, PSMB10, PSMB2, PSMB5, PSMC5, PSMC6, PSMD13, PSMD14, PSMD3, PSMD4, PSMD7,
PSMD8, PSME2, PSME3, PSME4, PSMG1, PSPC1, PSPH, PTBP1, PTCD3, PTDSS1, PTEN, PTMA, PTP4A1, PTPA, PTPN1, PTPN11, PTPN12, PTPN18, PTPN2, PTPN23, PTPN4, PTPN6, PTPRG, PTPRK, PTRH2,
PTRHD1, PTS, PUF60, PUM3, PURB, PUS10, PUS7, PUS7L, PWP1, PYGB, QKI, QNG1, QPRT, QRICH1, QSER1, RAB10, RAB11A, RAB11FIP1, RAB2A, RAB2B, RAB33B, RAB34, RAB40C, RAB5B, RAB5IF,
RABEPK, RABGEF1, RABGGTA, RABGGTB, RAD17, RAD23A, RAD52, RAD54L, RAD9A, RALA, RALGAPA1, RALY, RAN, RANBP2, RANBP9, RAP1B, RAP1GDS1, RAPGEF6, RAPH1, RARS2, RASA2, RASD1, RASSF4, RB1CC1, RBBP4,
RBBP6, RBBP8, RBCK1, RBL1, RBM12, RBM12B, RBM12B-AS1, RBM14, RBM14-RBM4, RBM15, RBM18, RBM25, RBM26, RBM26-AS1, RBM3, RBM33, RBM34, RBM39, RBM4, RBM4B, RBM6, RBM7, RBM8A, RBMS1, RBMX,
RBP4, RBX1, RC3H2, RCC1, RCC1L, RCCD1, RCE1, RCHY1, RCN2, RDH10, RDH11, RDH14, REEP3, REL, RELCH, RELT, REPIN1, RERE, RETREG2, RETREG3, RETSAT, REV3L, RFC4, RFK, RFWD3,
RFX3, RFXANK, RHOA, RHOB, RIBC1, RIDA, RIMOC1, RIOK1, RIOK2, RIPK2, RITA1, RLF, RMI1, RMND1, RMRP, RNASEH1, RND1, RNF10, RNF103, RNF114, RNF115, RNF123, RNF13, RNF138, RNF139,
RNF146, RNF151, RNF168, RNF169, RNF170, RNF19A, RNF19B, RNF31, RNF34, RNF43, RNF6, RNH1, RNMT, RNPS1, RNU11, RNU12, RNU4ATAC, RO60, ROCK2, ROMO1, RPAIN, RPAP2, RPAP3, RPF2, RPL10,
RPL10A, RPL11, RPL12, RPL13, RPL13A, RPL13AP5, RPL14, RPL15, RPL17, RPL17-C18orf32, RPL18, RPL19, RPL21, RPL21P28, RPL22L1, RPL23, RPL23A, RPL24, RPL26, RPL26L1, RPL27, RPL27A, RPL28, RPL3, RPL30,
RPL31, RPL32, RPL32P3, RPL34, RPL35, RPL36, RPL36A, RPL36A-HNRNPH2, RPL36AL, RPL37, RPL37A, RPL38, RPL39, RPL4, RPL41, RPL5, RPL6, RPL7, RPL7A, RPL7L1, RPL9, RPLP0, RPLP1, RPLP2, RPN1,
RPN2, RPP38, RPP38-DT, RPP40, RPPH1, RPRD1B, RPS10, RPS10-NUDT3, RPS12, RPS13, RPS14, RPS15, RPS15A, RPS16, RPS19, RPS2, RPS20, RPS21, RPS23, RPS24, RPS25, RPS26, RPS27, RPS27A, RPS27L,
RPS28, RPS29, RPS3, RPS3A, RPS4X, RPS5, RPS6, RPS7, RPS8, RPS9, RPSA, RPUSD4, RRAS, RRBP1, RRM2, RRN3, RRP1B, RRP8, RRP9, RSAD1, RSL1D1, RSPH3, RSRC2, RSRP1, RTKN,
RTL10, RTN4, RUSF1, RUVBL2, RWDD1, RWDD2A, S100A1, S100A13, SACK1D, SACK1E, SAFB, SAFB2, SAMD4A, SAP130, SAP18, SAP30, SAR1A, SARAF, SARS2, SART1, SART3, SAT1, SAV1, SBDSP1, SCAF1,
SCAF11, SCAF4, SCAF8, SCAMP3, SCAND1, SCARB1, SCARNA13, SCARNA17, SCARNA2, SCD, SCFD1, SCLY, SCO1, SCO2, SDC2, SDC4, SDCBP, SDCCAG8, SDE2, SDF2L1, SDHAF1, SDHAF2, SDHAF3, SDHAF4, SDHC,
SDR39U1, SEC22B, SEC22C, SEC23A, SEC23B, SEC24C, SEC24D, SEC31A, SEC61A1, SEC61B, SEC61G, SEC63, SECISBP2, SEH1L, SELENBP1, SELENOI, SELENOP, SELENOT, SELENOW, SEMA3G, SENP2, SENP6, SEPHS2, SEPSECS, SEPTIN10,
SEPTIN11, SEPTIN2, SEPTIN7, SERAC1, SERBP1, SERF2-C15ORF63, SERINC5, SERP1, SERPINB9, SERPINE1, SERPINF1, SERTAD1, SERTAD2, SESN1, SETD1B, SETD5, SETD9, SETX, SF1, SF3B1, SF3B2, SF3B3, SF3B5, SFPQ, SFT2D3,
SFXN5, SGCE, SGF29, SGK2, SGMS1, SH3YL1, SHARPIN, SHB, SHC1, SHLD2, SHPK, SIAH1, SIAH2, SIK1, SIKE1, SINHCAF, SIRAL1, SIRT1, SIRT3, SIRT5, SIX5, SKA1, SKA3, SKAP2, SKIDA1,
SKP1, SLBP, SLC10A3, SLC11A2, SLC12A4, SLC13A5, SLC15A4, SLC16A1, SLC16A10, SLC16A13, SLC16A3, SLC16A6, SLC17A9, SLC19A2, SLC1A4, SLC1A5, SLC20A1, SLC20A2, SLC22A4, SLC25A1, SLC25A10, SLC25A13, SLC25A16, SLC25A19, SLC25A28,
SLC25A3, SLC25A32, SLC25A33, SLC25A38, SLC25A4, SLC25A40, SLC25A5, SLC25A5-AS1, SLC25A6, SLC26A1, SLC2A1, SLC2A8, SLC30A6, SLC30A7, SLC33A1, SLC35A5, SLC35B2, SLC35B3, SLC35D1, SLC35F5, SLC35F6, SLC35H1, SLC37A4, SLC38A10, SLC38A2,
SLC39A10, SLC39A14, SLC39A4, SLC39A9, SLC3A2, SLC50A1, SLC5A3, SLC5A6, SLC71A1, SLC7A1, SLC7A11, SLC7A5, SLC7A5P2, SLC7A6, SLC7A6OS, SLC9A1, SLC9B2, SLCO4A1, SLTM, SLX4IP, SMAD2, SMAD3, SMAD4, SMARCB1, SMARCC1,
SMC1A, SMC2, SMC4, SMC5, SMC6, SMCHD1, SMG6, SMG9, SMIM13, SMIM14, SMIM15, SMIM19, SMIM7, SMOC1, SMOX, SMPD4, SMYD5, SNAI1, SNAPC5, SND1, SNF8, SNHG1, SNHG10, SNHG11, SNHG12,
SNHG29, SNHG3, SNHG32, SNHG4, SNHG5, SNHG6, SNHG7, SNHG8, SNHG9, SNORA10, SNORA13, SNORA14B, SNORA16A, SNORA17A, SNORA17B, SNORA18, SNORA21, SNORA24, SNORA25, SNORA26, SNORA33, SNORA3A, SNORA40, SNORA41, SNORA44,
SNORA48, SNORA50C, SNORA57, SNORA6, SNORA64, SNORA65, SNORA67, SNORA70, SNORA71D, SNORA71E, SNORA78, SNORA7A, SNORA80B, SNORA84, SNORD101, SNORD104, SNORD110, SNORD12, SNORD12B, SNORD12C, SNORD15A, SNORD16, SNORD17, SNORD18A, SNORD1C,
SNORD2, SNORD22, SNORD24, SNORD25, SNORD26, SNORD27, SNORD28, SNORD30, SNORD31, SNORD34, SNORD35A, SNORD36B, SNORD36C, SNORD37, SNORD42A, SNORD42B, SNORD43, SNORD45A, SNORD45C, SNORD46, SNORD47, SNORD48, SNORD49A, SNORD49B, SNORD4B,
SNORD5, SNORD50A, SNORD50B, SNORD51, SNORD54, SNORD55, SNORD58A, SNORD58B, SNORD58C, SNORD59A, SNORD60, SNORD61, SNORD65, SNORD68, SNORD74, SNORD75, SNORD76, SNORD77, SNORD81, SNORD87, SNORD99, SNRNP200, SNRNP25, SNRNP40, SNRNP70,
SNRPA, SNRPB, SNRPB2, SNRPC, SNRPD1, SNRPD3, SNRPG, SNTB2, SNX13, SNX17, SNX5, SNX6, SOCS1, SOD1, SOD2, SON, SOS1, SOWAHC, SOX12, SOX4, SOX9, SP2, SP3, SP5, SPAG7,
SPAG9, SPAST, SPATA2, SPATS2, SPATS2L, SPECC1L, SPEN, SPEN-AS1, SPG11, SPG7, SPHK1, SPHK2, SPIDR, SPRY2, SPRY4, SPRYD3, SPSB1, SPTAN1, SPTSSA, SPTY2D1, SQLE, SRA1, SRCAP, SREBF1, SREBF2,
SRF, SRP54, SRP72, SRPK1, SRPRA, SRR, SRRD, SRRM1, SRRM2, SRRT, SRSF1, SRSF10, SRSF11, SRSF2, SRSF3, SRSF5, SRSF6, SRSF7, SS18L1, SSNA1, SSR1, SSR4P1, SSU72, ST20, ST20-AS1,
ST20-MTHFS, ST3GAL1, ST3GAL3, ST7, ST7-AS1, ST7-OT4, STAG1, STAG3L4, STAM, STAM2, STARD4, STARD5, STARD7, STARD9, STAT1, STAU1, STC2, STIL, STIP1, STK16, STK17A, STK24, STK35, STK38L, STK40,
STKLD1, STMN1, STMP1, STOM, STOML2, STRADA, STRADB, STRAP, STRN3, STT3A, STT3B, STX10, STX16, STX16-NPEPL1, STX4, STX5, STXBP3, STXBP4, SUB1, SUCO, SUGP1, SUGT1, SUN2, SUPT16H, SUPT3H,
SUPV3L1, SURF4, SUV39H2, SYAP1, SYNCRIP, SYS1, SYS1-DBNDD2, SYVN1, TAF10, TAF11, TAF12, TAF15, TAF1D, TAF4, TAF5, TAF7, TAF8, TAF9, TANGO6, TAOK1, TAOK3, TARBP2, TARDBP, TARS1, TATDN1,
TAX1BP1, TAX1BP3, TBC1D17, TBC1D20, TBC1D22A, TBC1D5, TBC1D8, TBCC, TBCCD1, TBCE, TBCK, TBL2, TBP, TBX3, TCAIM, TCF25, TCIM, TCIRG1, TCP1, TCTA, TDG, TDP1, TDP2, TDRD3, TECR,
TEDC1, TEN1, TEN1-CDK3, TENT4A, TENT4B, TENT5A, TERC, TERF2IP, TF, TFAM, TFAP4, TFB1M, TFRC, TGIF2, TGIF2-RAB5IF, TGOLN2, TGS1, THADA, THAP1, THAP2, THAP4, THAP5, THAP6, THAP7, THAP7-AS1,
THAP9, THBS1, THEM4, THNSL1, THOC1, THOC6, THRAP3, THUMPD1, THUMPD3, TIA1, TIAL1, TIGD1, TIGD5, TIGD6, TIMCC, TIMM10B, TIMM13, TIMM17A, TIMM17B, TIMM44, TIMMDC1, TIMP3, TINF2, TIPARP, TIPARP-AS1,
TJP1, TK1, TK2, TLCD1, TLE3, TLN1, TM2D1, TM2D2, TM4SF1, TM7SF2, TM9SF1, TM9SF3, TMA16, TMBIM4, TMBIM6, TMCO1, TMED5, TMEM106A, TMEM106B, TMEM116, TMEM126A, TMEM128, TMEM131, TMEM138, TMEM14C,
TMEM167A, TMEM170A, TMEM179B, TMEM18, TMEM183A, TMEM183BP, TMEM184C, TMEM186, TMEM187, TMEM192, TMEM198B, TMEM209, TMEM214, TMEM216, TMEM230, TMEM238, TMEM242, TMEM256, TMEM256-PLSCR3, TMEM258, TMEM259, TMEM263, TMEM267, TMEM38A, TMEM39A,
TMEM41A, TMEM41B, TMEM50B, TMEM68, TMEM69, TMEM72-AS1, TMEM87A, TMPO, TMSB10, TMUB2, TMX1, TMX4, TNFAIP3, TNFAIP8, TNFRSF10B, TNFRSF10D, TNFRSF12A, TNFSF9, TNPO1, TNPO3, TNRC18, TOB1, TOB2, TOE1, TOGARAM1,
TOM1, TOMM20, TOMM40, TOMM70, TOP1, TOR1AIP1, TOR1AIP2, TOR4A, TOX4, TP53, TP53BP2, TP53I3, TP53INP2, TPCN1, TPD52L2, TPI1, TPI1P2, TPP2, TPR, TPRN, TPT1, TPX2, TRA2A, TRA2B, TRAF3IP2-AS1,
TRAF4, TRAF7, TRAK2, TRAM2, TRAP1, TRAPPC12, TRAPPC13, TRAPPC4, TRAPPC6B, TRAPPC8, TRIAP1, TRIB1, TRIM23, TRIM24, TRIM25, TRIM4, TRIM47, TRMO, TRMT10A, TRMT10C, TRMT11, TRMT112, TRMT6, TRMT61B, TRNP1,
TRPM7, TSC22D2, TSEN34, TSG101, TSGA10, TSKU, TSLIG1, TSN, TSPAN31, TSPAN4, TSPYL1, TSPYL2, TSTD2, TTC14, TTC17, TTC19, TTC21B, TTC23, TTC3, TTC32, TTC41P, TTC9C, TTI1, TTI2, TTPAL,
TTR, TUBA1B, TUBA1C, TUBB2A, TUBB3, TUBB4B, TUBG1, TUBGCP3, TUBGCP5, TUFT1, TUG1, TUT1, TVP23C, TVP23C-CDRT4, TXN, TXNDC11, TXNDC12, TXNDC17, TXNDC5, TXNDC9, TXNIP, TXNL1, TXNL4A, TXNL4B, TYMS,
TYMSOS, TYSND1, TYW1B, TYW5, U2SURP, UAP1, UBAC2, UBAC2-AS1, UBAP2, UBAP2L, UBB, UBC, UBE2D1, UBE2D3, UBE2D4, UBE2J1, UBE2K, UBE2N, UBE2R2, UBE2S, UBE2T, UBE2V2, UBE2Z, UBE3A, UBFD1,
UBN1, UBP1, UBQLN1, UBQLN4, UBR2, UBR3, UBR4, UBTD1, UBXN4, UBXN8, UCHL5, UCK2, UCKL1, UCP2, UFL1, UGCG, UGDH, UGGT1, UGP2, UHRF1, UNC50, UNK, UPP1, UQCC1, UQCC5,
UQCR10, UQCRC2, UQCRH, UQCRQ, URGCP, UROD, USF1, USO1, USP10, USP16, USP22, USP3, USP31, USP34, USP36, USP37, USP38, USP42, USP45, USP48, USP5, USP53, USP8, USP9X, USPL1,
UTP11, UTP15, UTP4, VAC14, VAMP1, VAMP5, VASN, VCL, VCP, VCPIP1, VCPKMT, VDAC2, VDAC3, VEGFA, VEZT, VIL1, VKORC1, VMA12, VMA22, VMP1, VPS26A, VPS26B, VPS26C, VPS33A, VPS35,
VPS36, VPS37A, VPS45, VPS4B, VRK2, VSIG10L, VSNL1, VTA1, VWCE, WAC, WARS2, WASHC4, WASL, WBP4, WDCP, WDFY2, WDPCP, WDR1, WDR12, WDR27, WDR33, WDR4, WDR47, WDR48, WDR5B,
WDR74, WDR75, WDR81, WDR82, WDR89, WEE1, WRAP53, WSB1, WTAP, WWOX, XBP1, XKR9, XPC, XPO1, XPO5, XPOT, XRCC2, XRCC3, XRCC4, XRCC6, XRN2, YAE1, YARS2, YBX1, YEATS4,
YIF1A, YIPF3, YRDC, YTHDF2, YTHDF3, YWHAG, YWHAH, YWHAH-AS1, YWHAQ, YWHAZ, YY1, ZBED11, ZBED4, ZBED5, ZBTB1, ZBTB10, ZBTB2, ZBTB21, ZBTB25, ZBTB35, ZBTB37, ZBTB4, ZBTB5, ZC3H10, ZC3H12A,
ZC3H15, ZC3H4, ZC3H6, ZC3H7A, ZCCHC17, ZCCHC8, ZCCHC9, ZCRB1, ZCWPW1, ZDHHC4, ZFAND2A, ZFAND2B, ZFAND3, ZFAND5, ZFAND6, ZFAS1, ZFC3H1, ZFP36, ZFP36L1, ZFP36L2, ZFP91, ZFP91-CNTF, ZFYVE16, ZFYVE21, ZIM2,
ZKSCAN2, ZKSCAN8, ZMAT5, ZMYND12, ZMYND8, ZNF101, ZNF133, ZNF143, ZNF18, ZNF181, ZNF189, ZNF2, ZNF207, ZNF219, ZNF236, ZNF24, ZNF248, ZNF253, ZNF260, ZNF263, ZNF267, ZNF274, ZNF280A, ZNF280C, ZNF326,
ZNF335, ZNF337, ZNF33A, ZNF33B, ZNF397, ZNF398, ZNF414, ZNF425, ZNF428, ZNF440, ZNF442, ZNF443, ZNF460, ZNF487, ZNF497, ZNF503, ZNF503-AS2, ZNF512, ZNF518A, ZNF526, ZNF548, ZNF552, ZNF556, ZNF561, ZNF563,
ZNF564, ZNF574, ZNF576, ZNF589, ZNF598, ZNF621, ZNF622, ZNF627, ZNF638, ZNF644, ZNF646, ZNF668, ZNF669, ZNF687, ZNF696, ZNF700, ZNF706, ZNF708, ZNF714, ZNF721, ZNF747, ZNF749, ZNF764, ZNF766, ZNF770,
ZNF786, ZNF787, ZNF789, ZNF79, ZNF8, ZNF830, ZNF878, ZNF91, ZNF92, ZNFX1, ZNHIT2, ZRANB2, ZSCAN25, ZSCAN31, ZSWIM3, ZSWIM7, ZWILCH, ZXDC, ZYX, ZZEF1, ZZZ3
